Organism: Mus musculus
Source: singleCellBase
Tissue: Heart

Markers, PMID 31201182 (1):
Mybpc1

Cell type: Cm-oft, Heart
Papers: A cellular atlas of Pitx2- dependent cardiac development
